Glc3Man9GlcNAc2 oligosaccharide glucosidase activity
Bos taurus, Gene Ontology annotations

Catalysis of the exohydrolysis of the non-reducing terminal glucose residue in the mannosyl-oligosaccharide Glc(3)Man(9)GlcNAc(2).

Identifier: GO:0004573
Synonyms: mannosyl-oligosaccharide glucosidase (processing A-glucosidase I) activity; trimming glucosidase I
Parent terms: is a alpha-glucosidase activity
Aspect: molecular function
Evidence codes: IEA electronic annotation

Genes annotated directly (1):
- MOGS (mannosyl-oligosaccharide glucosidase): enables, IEA
